SCN2A (Homo sapiens): relations recorded in MSigDB transcription factor motif sets

SCN2A has its expression controlled by CBFA2T2; CBFA2T3; ETS1; ETS2; FOXJ1; HNF1A; PITX2; POU3F2; RFX1; STAT1; STAT2; STAT5A; STAT6; TEF; TP53.